Organism: Homo sapiens
Source: Harmonizome dataset ENCODE Transcription Factor Binding Site Profiles
Set type: transcription factor binding site profile
Association: gene-transcription factor binding site profile associations by binding of transcription factor near transcription start site of gene in cell line
Measurement: transcription factor DNA-binding by ChIP-seq

Genes (2161):
AAAS, AACS, AAMDC, AAMP, AANAT, AARS1, AARS2, AARSD1, AASDH, AASDHPPT, AASS, AATF, ABCA1, ABCA15P, ABCA17P, ABCA2, ABCA3, ABCB10, ABCB6, ABCB8, ABCC1, ABCC10, ABCC4, ABCC5, ABCD1,
ABCD3, ABCD4, ABCE1, ABCF2, ABCF3, ABCG2, ABHD11, ABHD12, ABHD14A, ABHD14A-ACY1, ABHD14B, ABHD15, ABHD17B, ABHD17C, ABHD18, ABHD3, ABHD4, ABHD6, ABI2, ABL2, ABLIM2, ABLIM3, ABT1, ABTB1, ABTB2,
ABTB3, ACACA, ACAD11, ACAD8, ACAD9, ACADM, ACADSB, ACADVL, ACAP2, ACAP3, ACAT1, ACAT2, ACBD4, ACBD5, ACBD6, ACBD7, ACCS, ACER2, ACIN1, ACLY, ACO1, ACO2, ACOT2, ACOT7, ACOT8,
ACOT9, ACOX3, ACP1, ACSL1, ACSL3, ACSL4, ACSL6, ACSM3, ACSS2, ACTA2, ACTG1, ACTL10, ACTL6A, ACTMAP, ACTN1, ACTN3, ACTN4, ACTR1B, ACTR2, ACTR3, ACTR3B, ACTR5, ACTR6, ACTR8, ACVR1,
ACVR1B, ACVR2B, ACY1, ADAM10, ADAM15, ADAM17, ADAM19, ADAM23, ADAM9, ADAMTS1, ADAMTS12, ADAMTS15, ADAMTS17, ADAMTS2, ADAMTS3, ADAMTS6, ADAMTS7, ADAMTSL4, ADAMTSL5, ADAP1, ADAT1, ADAT2, ADCK1, ADCK2, ADCK5,
ADCY3, ADCY6, ADCY9, ADD3, ADGRA2, ADGRA3, ADGRB2, ADGRE5, ADGRF3, ADH5, ADHFE1, ADI1, ADIPOR1, ADIPOR2, ADIRF, ADISSP, ADK, ADM, ADNP, ADORA2B, ADPGK, ADPRM, ADPRS, ADRA1D, ADRB2,
ADRM1, ADSL, ADSS2, AEBP2, AEN, AFAP1, AFAP1L1, AFF1, AFG3L1P, AFG3L2, AFMID, AGA, AGAP1, AGAP3, AGBL2, AGFG2, AGGF1, AGK, AGMAT, AGO2, AGO3, AGPAT2, AGPAT3, AGPAT5, AGPS,
AGRN, AGTPBP1, AGTRAP, AHCTF1, AHCYL1, AHCYL2, AHDC1, AHI1, AHNAK, AHNAK2, AHR, AHSA1, AHSA2P, AIMP1, AIMP2, AIRIM, AK1, AK2, AK3, AK4, AK5, AK7, AK8, AK9, AKAIN1,
AKAP1, AKAP10, AKAP11, AKAP13, AKAP17A, AKAP7, AKAP8, AKAP8L, AKIP1, AKR1A1, AKR1B1, AKR1C2, AKR7A2, AKT1, AKT1S1, AKT2, ALCAM, ALDH18A1, ALDH1B1, ALDH1L2, ALDH3A2, ALDH4A1, ALDH6A1, ALDOA, ALDOC,
ALG1, ALG10, ALG11, ALG12, ALG13, ALG14, ALG3, ALG5, ALG6, ALG8, ALG9, ALK, ALKBH2, ALKBH4, ALKBH5, ALKBH6, ALKBH7, ALKBH8, ALMS1, ALS2, ALS2CL, ALYREF, AMACR, AMD1, AMDHD2,
AMER1, AMER3, AMFR, AMIGO1, AMIGO2, AMOTL1, AMPD2, AMZ2, AMZ2P1, ANAPC1, ANAPC10, ANAPC11, ANAPC13, ANAPC15, ANAPC16, ANAPC2, ANAPC4, ANAPC5, ANAPC7, ANGEL1, ANGEL2, ANGPT1, ANGPTL2, ANGPTL4, ANGPTL5,
ANK1, ANK2, ANKAR, ANKH, ANKHD1, ANKHD1-EIF4EBP3, ANKIB1, ANKLE1, ANKLE2, ANKMY1, ANKMY2, ANKRA2, ANKRD10, ANKRD11, ANKRD12, ANKRD13A, ANKRD13B, ANKRD13D, ANKRD16, ANKRD17, ANKRD18B, ANKRD19P, ANKRD24, ANKRD26, ANKRD27,
ANKRD28, ANKRD33B, ANKRD34A, ANKRD34C, ANKRD36, ANKRD36B, ANKRD37, ANKRD39, ANKRD40, ANKRD42, ANKRD44, ANKRD46, ANKRD49, ANKRD52, ANKRD54, ANKS1A, ANKS3, ANKS6, ANKZF1, ANLN, ANO10, ANO6, ANO8, ANP32A, ANP32B,
ANP32E, ANTXR2, ANXA11, ANXA2, ANXA4, ANXA5, ANXA6, ANXA7, AOPEP, AOX1, AP1AR, AP1G1, AP1S1, AP1S2, AP1S3, AP2A2, AP2M1, AP3B1, AP3B2, AP3D1, AP3M1, AP3M2, AP3S1, AP4B1, AP4E1,
AP4M1, AP4S1, AP5M1, APAF1, APBA3, APBB1, APBB2, APBB3, APCDD1L, APEH, APEX1, APH1A, APH1B, API5, APIP, APLF, APLN, APLP1, APLP2, APMAP, APOA1, APOA5, APOBEC3B, APOBEC3C, APOC1P1,
APOL2, APOL6, APOLD1, APOO, APP, APPBP2, APPL2, APRT, APTX, AQP11, AQR, ARC, AREL1, ARF1, ARF4, ARF6, ARFGAP1, ARFGAP2, ARFGAP3, ARFGEF1, ARFIP1, ARFIP2, ARFRP1, ARG2, ARGLU1,
ARHGAP1, ARHGAP10, ARHGAP11A, ARHGAP11B, ARHGAP12, ARHGAP18, ARHGAP20, ARHGAP21, ARHGAP23, ARHGAP29, ARHGAP31, ARHGAP33, ARHGAP5, ARHGAP5-AS1, ARHGAP9, ARHGDIA, ARHGEF1, ARHGEF10, ARHGEF11, ARHGEF12, ARHGEF17, ARHGEF18, ARHGEF25, ARHGEF28, ARHGEF3,
ARHGEF39, ARHGEF40, ARID1A, ARID1B, ARID3A, ARID3B, ARID4A, ARID5A, ARIH2, ARIH2OS, ARL10, ARL13B, ARL14EP, ARL16, ARL2, ARL2-SNX15, ARL2BP, ARL3, ARL4A, ARL5A, ARL6, ARL6IP1, ARL6IP4, ARL6IP6, ARL8A,
ARL8B, ARL9, ARMC1, ARMC10, ARMC2, ARMC5, ARMC6, ARMC9, ARMCX3, ARMH1, ARMH3, ARNT, ARPC1A, ARPC1B, ARPC2, ARPC5L, ARPIN, ARPIN-AP3S2, ARPP19, ARRB1, ARRB2, ARRDC1, ARRDC1-AS1, ARRDC2, ARRDC3,
ARRDC4, ARSA, ARSB, ARSJ, ARSK, ARV1, ASAH1, ASAP1, ASAP2, ASAP3, ASB3, ASB6, ASB7, ASB8, ASCC1, ASCC3, ASF1A, ASF1B, ASH1L, ASH2L, ASIC1, ASIC4, ASL, ASNS, ASPH,
ASPHD1, ASPM, ASPSCR1, ASTE1, ATAD1, ATAD2, ATAD2B, ATAD3A, ATAD3B, ATAD5, ATF1, ATF2, ATF4, ATF5, ATF6, ATF6B, ATF7, ATG12, ATG14, ATG16L1, ATG2A, ATG2B, ATG4B, ATG4C, ATG5,
ATG7, ATG9A, ATIC, ATL1, ATL2, ATL3, ATM, ATMIN, ATOX1, ATP10D, ATP11A, ATP11B, ATP13A1, ATP13A2, ATP1A1, ATP1A3, ATP1B3, ATP2A2, ATP2B4, ATP5F1B, ATP5F1D, ATP5F1E, ATP5IF1, ATP5MC1, ATP5MC2,
ATP5ME, ATP5MJ, ATP5PB, ATP5PF, ATP6AP1, ATP6V0A2, ATP6V0B, ATP6V0D1, ATP6V0E1, ATP6V0E2, ATP6V1A, ATP6V1B2, ATP6V1C1, ATP6V1D, ATP6V1H, ATP7A, ATP7B, ATP8B1, ATP8B2, ATP9B, ATPAF2, ATR, ATRAID, ATRIP, ATRN,
ATXN10, ATXN1L, ATXN2, ATXN2L, ATXN7, ATXN7L1, ATXN7L2, AUH, AUNIP, AUP1, AURKA, AURKB, AVEN, AVL9, AXDND1, AXIN1, AXIN2, AZIN1, AZIN2, B2M, B3GALNT2, B3GALT2, B3GALT4, B3GALT6, B3GAT3,
B3GLCT, B3GNT2, B3GNT4, B3GNT9, B4GALNT4, B4GALT1, B4GALT2, B4GALT4, B4GALT5, B4GALT7, B9D1, BABAM1, BABAM2, BACC1, BACE1, BACH2, BAG1, BAG2, BAG4, BAG5, BAIAP2, BAIAP2L1, BAMBI, BANF1, BANP,
BAP1, BARD1, BARHL1, BATF3, BAX, BAZ1A, BBIP1, BBLN, BBOF1, BBS1, BBS4, BBS5, BBS9, BCAP31, BCAS2, BCAS3, BCAS4, BCAT1, BCAT2, BCCIP, BCKDHA, BCKDHB, BCL11A, BCL2L1, BCL2L11,
BCL2L13, BCL7A, BCL7B, BCL7C, BCL9L, BCLAF1, BCS1L, BDP1, BEND3, BEND6, BET1, BET1L, BFAR, BHLHE40, BICC1, BICD1, BICD2, BICDL1, BID, BIK, BIN1, BIN3, BIRC2, BIRC3, BIRC5,
BIRC6, BIVM, BKGD, BLCAP, BLM, BLMH, BLOC1S3, BLOC1S5, BLOC1S5-TXNDC5, BLZF1, BMERB1, BMF, BMI1, BMP1, BMP2K, BMPR1A, BMPR1B, BMPR2, BMS1, BNC2, BNIP1, BNIP3, BNIP3L, BOD1, BOK,
BOK-AS1, BOLA3, BOLA3-DT, BOP1, BORA, BORCS6, BPGM, BPHL, BPNT1, BRCA1, BRCA2, BRD3, BRD4, BRD7, BRD8, BRD9, BRF1, BRIX1, BRK1, BRMS1, BRMS1L, BRPF1, BRSK2, BRWD3, BSG,
BSN, BSN-DT, BTBD1, BTBD10, BTBD19, BTBD2, BTBD3, BTBD6, BTBD7, BTBD9, BTD, BTF3, BTF3L4, BTG1, BTG2, BTN1A1, BTN3A1, BTN3A2, BUB1, BUB1B, BUB3, BUD13, BUD31, BYSL, BZW1,
BZW2, C10orf67, C10orf88, C10orf95, C11orf24, C11ORF48, C11orf68, C11orf71, C11orf91, C11orf96, C12orf43, C12orf60, C12orf71, C12orf75, C14orf119, C14orf132, C14orf39, C15orf40, C15orf61, C16orf46, C16orf86, C16orf95, C17orf100, C17orf75, C18ORF21,
C18orf54, C19orf12, C19orf44, C19orf47, C19orf48P, C19orf53, C19orf73, C1D, C1GALT1, C1orf122, C1orf159, C1orf174, C1orf198, C1orf21, C1orf216, C1orf220, C1orf35, C1orf50, C1orf53, C1orf56, C1QBP, C1QL1, C1QTNF1, C1QTNF9B, C1S,
C20orf144, C20orf96, C21orf58, C21orf91, C22orf23, C22orf39, C2CD2, C2CD2L, C2CD3, C2CD5, C2orf69, C2orf76, C3orf38, C3orf52, C3orf80, C4orf33, C4orf36, C4orf46, C5orf15, C5orf22, C5orf24, C5orf34, C5orf52, C6orf118, C6orf120,
C6orf52, C6orf62, C7orf57, C8G, C8orf33, C8orf44, C8orf44-SGK3, C8orf48, C8orf58, C8orf76, C8orf82, C9orf163, C9orf40, C9orf43, C9orf78, C9orf85, CA12, CA5BP1, CAAP1, CAB39, CABIN1, CABLES1, CABP1, CACFD1, CACNA1C,
CACNA1H, CACNA2D1, CACNB1, CACNB2, CACNB3, CACNG2, CACTIN, CACUL1, CACYBP, CAD, CADM1, CAGE1, CAHM, CALB1, CALCOCO1, CALD1, CALM1, CALM2, CALM3, CALR, CALR3, CAMK1, CAMK1D, CAMK2D, CAMK2G,
CAMK2N2, CAMKK1, CAMKK2, CAMKMT, CAMLG, CAMSAP1, CAMSAP2, CAMTA1, CAMTA2, CAND2, CANT1, CANX, CAP1, CAP2, CAPN1, CAPN10, CAPN15, CAPN2, CAPN5, CAPN7, CAPRIN1, CAPRIN2, CAPZA2, CAPZB, CARD10,
CARD16, CARD19, CARD9, CARF, CARHSP1, CARINH, CARM1, CARNMT1, CARS1, CARS2, CASC2, CASC3, CASKIN2, CASP3, CASS4, CAST, CAT, CATSPER2P1, CATSPERD, CATSPERE, CATSPERG, CATSPERT, CAV1, CBARP, CBFA2T2,
CBFB, CBL, CBLB, CBR1, CBS, CBX2, CBX3, CBX3P2, CBX4, CBX5, CBX6, CBX7, CBX8, CBY1, CC2D1B, CC2D2A, CC2D2B, CCDC102B, CCDC106, CCDC107, CCDC112, CCDC117, CCDC121, CCDC124, CCDC126,
CCDC127, CCDC13, CCDC137, CCDC138, CCDC142, CCDC146, CCDC148, CCDC15, CCDC150, CCDC157, CCDC171, CCDC18, CCDC24, CCDC25, CCDC28A, CCDC28B, CCDC32, CCDC34, CCDC40, CCDC43, CCDC47, CCDC50, CCDC51, CCDC57, CCDC6,
CCDC61, CCDC66, CCDC71, CCDC71L, CCDC78, CCDC8, CCDC82, CCDC83, CCDC85B, CCDC85C, CCDC86, CCDC88A, CCDC88C, CCDC89, CCDC9, CCDC90B, CCDC92, CCDC9B, CCL24, CCM2, CCNA2, CCNB1, CCNB1IP1, CCNB2, CCND1,
CCND3, CCNDBP1, CCNE1, CCNE2, CCNF, CCNG2, CCNK, CCNL2, CCNT2, CCNYL1, CCP110, CCPG1, CCR10, CCSAP, CCT2, CCT3, CCT4, CCT5, CCT6A, CCT6A2P, CCT6A3P, CCT7, CCT8, CD164, CD248,
CD274, CD320, CD46, CD47, CD55, CD59, CD63, CD68, CD81, CD82, CD83, CD99P1, CDADC1, CDAN1, CDC123, CDC14A, CDC16, CDC20, CDC20B, CDC23, CDC25A, CDC25B, CDC25C, CDC26, CDC34,
CDC37, CDC37L1, CDC42BPA, CDC42BPB, CDC42EP1, CDC42EP2, CDC42EP3, CDC42EP4, CDC42SE1, CDC42SE2, CDC45, CDC6, CDC73, CDCA2, CDCA3, CDCA4, CDCA5, CDCA7, CDCA7L, CDCA8, CDH13, CDH15, CDH24, CDH4, CDIN1,
CDIP1, CDK1, CDK10, CDK11A, CDK11B, CDK13, CDK17, CDK19, CDK2, CDK20, CDK2AP1, CDK2AP2, CDK4, CDK5R1, CDK5RAP1, CDK5RAP3, CDK7, CDK8, CDK9, CDKL1, CDKN1C, CDKN2A, CDKN2AIP, CDKN2B, CDKN2B-AS1,
CDKN2C, CDKN2D, CDKN3, CDNF, CDPF1, CDR2, CDR2L, CDS2, CDT1, CDV3, CDX1, CEBPD, CEBPG, CEBPZ, CELF1, CELF6, CELSR3, CEMIP, CEMP1, CENPA, CENPB, CENPBD1P, CENPC, CENPF, CENPH,
CENPL, CENPM, CENPO, CENPP, CENPQ, CENPS, CENPS-CORT, CENPT, CENPU, CENPV, CENPW, CEP104, CEP112, CEP120, CEP126, CEP131, CEP135, CEP15, CEP152, CEP164, CEP170, CEP19, CEP192, CEP250, CEP290,
CEP295, CEP350, CEP41, CEP55, CEP57, CEP57L1, CEP63, CEP68, CEP70, CEP72, CEP78, CEP83, CEP85, CEP85L, CEP89, CEP95, CEP97, CEPT1, CERCAM, CERK, CERS1, CERS2, CERS5, CERS6, CES2,
CETN2, CFAP119, CFAP161, CFAP184, CFAP20, CFAP20DC, CFAP210, CFAP263, CFAP298, CFAP299, CFAP410, CFAP43, CFAP46, CFAP52, CFAP53, CFAP57, CFAP58, CFAP61, CFAP68, CFAP69, CFAP97, CFD, CFDP1, CFL1, CFL1P1,
CFL2, CFLAR, CGB7, CGGBP1, CGREF1, CHAC1, CHAD, CHAMP1, CHCHD1, CHCHD3, CHCHD4, CHCHD6, CHD1L, CHD3, CHD4, CHD6, CHD9, CHEK1, CHERP, CHFR, CHGA, CHGB, CHIC2, CHKA, CHKB,
CHKB-CPT1B, CHLSN, CHMP1A, CHMP1B, CHMP4B, CHMP5, CHN1, CHORDC1, CHP1, CHPF, CHPF2, CHRAC1, CHRNA5, CHRNB2, CHST11, CHST12, CHST13, CHST3, CHSY1, CHTF18, CHTF8, CHTOP, CIAO1, CIAPIN1, CIART,
CIB1, CIDEB, CIDECP1, CIMIP5, CIMIP6, CINP, CIPC, CIRBP, CIRBP-AS1, CISD1, CISD2, CISD3, CISH, CIT, CITED2, CITED4, CKAP2, CKAP2L, CKAP4, CKAP5, CKS1B, CKS2, CLASP1, CLASP2, CLASRP,
CLBA1, CLCC1, CLCN2, CLCN5, CLCN6, CLCN7, CLDN11, CLDN22, CLDN24, CLDND1, CLEC11A, CLEC16A, CLHC1, CLIC4, CLINT1, CLIP2, CLK1, CLK2, CLMB, CLMP, CLN3, CLN5, CLN6, CLN8, CLNS1A,
CLOCK, CLP1, CLPB, CLPP, CLPTM1, CLPTM1L, CLPX, CLSPN, CLTA, CLTB, CLU, CLUH, CMAS, CMC1, CMIP, CMPK1, CMSS1, CMTM3, CMTM6, CMTM7, CMTR1, CMTR2, CNBP, CNDP2, CNIH1,
CNIH3, CNIH4, CNKSR3, CNN1, CNN2, CNN3, CNNM2, CNNM3, CNNM4, CNOT10, CNOT11, CNOT3, CNOT4, CNOT6L, CNOT7, CNOT8, CNP, CNPPD1, CNPY2, CNPY3, CNPY4, CNRIP1, CNST, CNTD1, CNTFR,
CNTLN, CNTNAP1, CNTROB, COA1, COA3, COA4, COA5, COA7, COA8, COASY, COG1, COG2, COG4, COG5, COG7, COG8, COIL, COL12A1, COL13A1, COL1A1, COL27A1, COL3A1, COL4A1, COL4A2, COL5A2,
COL6A1, COL6A2, COL6A3, COL6A4P1, COLGALT1, COLGALT2, COMMD1, COMMD10, COMMD3, COMMD3-BMI1, COMMD6, COMMD8, COMMD9, COMT, COMTD1, COPE, COPG2, COPRS, COPS3, COPS5, COPS6, COPS7A, COPS7B, COPS8, COQ10A,
COQ2, COQ4, COQ5, COQ6, COQ7, COQ8A, COQ8B, COQ9, CORO1A, CORO1B, CORO1C, CORO2A, CORO2B, CORO7, CORO7-PAM16, COTL1, COX10, COX11, COX14, COX15, COX18, COX20, COX4I1, COX5A, COX7A2L,
COX8A, CPA4, CPAP, CPEB1, CPEB2, CPED1, CPLX1, CPLX2, CPLX3, CPNE1, CPNE3, CPNE4, CPNE7, CPNE9, CPOX, CPQ, CPSF1, CPSF3, CPSF4, CPSF6, CPSF7, CPT1A, CPTP, CR1L, CRAMP1,
CRAT, CRBN, CRCP, CREB3, CREB3L1, CREB3L2, CREB3L4, CREBBP, CREBL2, CREBRF, CREBZF, CREG2, CRELD1, CRELD2, CRH, CRIM1, CRIP2, CRIPT, CRISPLD2, CRKL, CRLF3, CRLS1, CRNDE, CROT, CRTAP,
CRTC3, CRY1, CRY2, CRYBA2, CRYBB2P1, CRYL1, CRYM, CRYZ, CRYZL1, CS, CSAD, CSE1L, CSF1, CSK, CSNK1E, CSNK1G1, CSNK1G2, CSNK1G3, CSPG4, CSPP1, CSRP1, CST3, CSTF1, CSTF2, CSTF2T,
CSTF3, CSTPP1, CT62, CTBP1, CTBP1-DT, CTBP2, CTC1, CTCF, CTDNEP1, CTDP1, CTDSP1, CTDSP2, CTH, CTHRC1, CTIF, CTNNA2, CTNNAL1, CTNNB1, CTNNBIP1, CTNNBL1, CTNS, CTPS1, CTR9, CTSA, CTSC,
CTSD, CTSF, CTSK, CTSZ, CTTN, CTTNBP2NL, CTU1, CTU2, CTXN1, CTXN2, CUEDC2, CUL1, CUL3, CUL4A, CUL7, CUL9, CUTA, CUTC, CUX1, CWC22, CXCL16, CXorf38, CXorf58, CXXC1, CXXC5,
CYB561, CYB561A3, CYB561D1, CYB561D2, CYB5A, CYB5D1, CYB5D2, CYB5R1, CYB5R3, CYB5R4, CYB5R5, CYBA, CYBRD1, CYC1, CYCS, CYFIP1, CYLD, CYP20A1, CYP2R1, CYP2U1, CYP46A1, CYP4V2, CYP51A1, CYSTM1, CYTH1,
CYTH2, CYTH3, CZIB, D2HGDH, DAAM1, DAAM2, DAB2, DACT3, DAG1, DAGLB, DALRD3, DANCR, DAP, DAP3, DAPK2, DAPK3, DARS1, DARS2, DAZAP1, DBF4, DBF4B, DBI, DBIL5P, DBNL, DBP,
DBT, DBX1, DCAF10, DCAF11, DCAF12, DCAF13, DCAF16, DCAF17, DCAF4, DCAF5, DCAF6, DCAF7, DCBLD1, DCBLD2, DCDC1, DCK, DCLK2, DCLRE1B, DCLRE1C, DCP1A, DCP1B, DCP2, DCPH1, DCPS, DCTD,
DCTN1, DCTN3, DCTN5, DCTPP1, DCUN1D3, DCUN1D4, DCUN1D5, DCXR, DDAH1, DDAH2, DDB1, DDHD1, DDHD2, DDI2, DDIAS, DDIT3, DDIT4, DDN, DDOST, DDX1, DDX10, DDX11, DDX12P, DDX18, DDX19A,
DDX19B, DDX20, DDX21, DDX23, DDX24, DDX25, DDX27, DDX28, DDX31, DDX39A, DDX39B, DDX41, DDX42, DDX46, DDX47, DDX49, DDX5, DDX50, DDX51, DDX52, DDX54, DDX55, DDX56, DDX59, DDX6,
DEAF1, DECR1, DECR2, DEF8, DEGS1, DEK, DENND1A, DENND4A, DENND4B, DENND5A, DENND6B, DEPDC1, DEPDC1B, DEPDC7, DEPTOR, DERL2, DERL3, DESI1, DESI2, DFFA, DFFB, DGAT1, DGCR2, DGCR6L, DGCR8,
DGKD, DGKE, DGKH, DGKQ, DGLUCY, DHCR24, DHCR7, DHDDS, DHODH, DHPS, DHRS1, DHRS11, DHRS13, DHRS3, DHRS4, DHRS4-AS1, DHRS7, DHTKD1, DHX15, DHX29, DHX30, DHX33, DHX34, DHX35, DHX36,
DHX37, DHX38, DHX40, DHX57, DHX58, DHX8, DHX9, DIABLO, DIAPH1, DIAPH2, DIAPH3, DIDO1, DIMT1, DIP2A, DIP2B, DIP2C, DIPK2A, DIRAS1, DIS3, DIS3L, DIS3L2, DISP2, DKC1, DKFZP434A062, DKK1,
DKK3, DKKL1, DLAT, DLD, DLEU1, DLEU2, DLG2, DLG4, DLGAP5, DLK2, DLX2, DLX4, DMAC2L, DMWD, DNA2, DNAAF1, DNAAF19, DNAAF2, DNAAF3, DNAAF4-CCPG1, DNAAF5, DNAAF8, DNAH3, DNAH7, DNAI1,
DNAJA1, DNAJA3, DNAJB1, DNAJB11, DNAJB12, DNAJB14, DNAJB5, DNAJB6, DNAJB9, DNAJC1, DNAJC10, DNAJC11, DNAJC13, DNAJC14, DNAJC16, DNAJC18, DNAJC19, DNAJC2, DNAJC21, DNAJC24, DNAJC25, DNAJC25-GNG10, DNAJC3, DNAJC30, DNAJC5,
DNAJC8, DNAJC9, DNAJC9-AS1, DNAL1, DNASE2, DNER, DNLZ, DNM1L, DNMBP, DNMT3A, DNMT3B, DNPEP, DNPH1, DNTTIP1, DNTTIP2, DOCK1, DOCK11, DOCK4, DOCK6, DOCK7, DOK1, DOK4, DOLK, DOLPP1, DONSON,
DOP1A, DORIP1, DOT1L, DPAGT1, DPCD, DPF1, DPF3, DPH1, DPH2, DPH3, DPH5, DPH6, DPH7, DPM1, DPM2, DPM3, DPP3, DPP7, DPP8, DPY19L1, DPY19L2, DPY19L2P2, DPY19L3, DPY19L4, DPY30,
DPYD, DPYSL2, DPYSL3, DPYSL4, DR1, DRAM1, DRAM2, DRAP1, DRC12, DRC2, DRC8, DRG1, DRG2, DROSHA, DSCC1, DSE, DSN1, DSTN, DTD1, DTD2, DTL, DTNBP1, DTWD1, DTWD2, DTX3L,
DTX4, DTYMK, DUS1L, DUS2, DUS3L, DUS4L, DUSP11, DUSP12, DUSP14, DUSP16, DUSP18, DUSP2, DUSP22, DUSP23, DUSP26, DUSP28, DUSP5, DUSP6, DUSP7, DUSP8, DUT, DVL1, DXO, DYM, DYNC1H1,
DYNC1I2, DYNC1LI1, DYNC2H1, DYNC2LI1, DYNLL1, DYNLL2, DYNLRB2, DYNLT1, DYRK1A, DYRK1B, DYRK2, DYRK3, DZIP1, DZIP1L, DZIP3, E2F1, E2F2, E2F3, E2F4, E2F5, E2F6, E2F7, E2F8, E4F1, EAF1,
EAF2, EAPP, EARS2, EBAG9, EBNA1BP2, EBP, EBPL, ECE1, ECE2, ECHDC1, ECHS1, ECI1, ECI2, ECSIT, EDA2R, EDC3, EDC4, EDEM1, EDEM2, EDEM3, EDF1, EDIL3, EDN1, EDNRA, EEA1,
EED, EEF1B2, EEF1D, EEF1E1, EEF1E1-BLOC1S5, EEF1G, EEF2, EEF2K, EEF2KMT, EEFSEC, EEPD1, EFCAB10, EFCAB11, EFCAB12, EFCAB13, EFCAB6, EFCAB7, EFEMP1, EFEMP2, EFHC1, EFHD2, EFL1, EFNA5, EFNB1, EFNB2,
EFR3A, EFS, EFTUD2, EGFR, EGLN2, EHBP1L1, EHD1, EHD2, EHD4, EHMT1, EI24, EID1, EID3, EIF1, EIF1AD, EIF1AX, EIF2A, EIF2AK1, EIF2AK2, EIF2AK3, EIF2AK4, EIF2B1, EIF2B3, EIF2B4, EIF2B5,
EIF2D, EIF2S1, EIF2S2, EIF3A, EIF3B, EIF3D, EIF3E, EIF3G, EIF3H, EIF3I, EIF3J, EIF3K, EIF3L, EIF3M, EIF4A1, EIF4A3, EIF4B, EIF4E, EIF4E1B, EIF4EBP1, EIF4EBP2, EIF4EBP3, EIF4G1, EIF4G2, EIF4H,
EIF5, EIF5A, EIF5A2, EIF5B, EIF6, ELAC2, ELAVL1, ELAVL3, ELF4, ELFN2, ELK1, ELK3, ELK4, ELL, ELMO2, ELMOD1, ELMOD2, ELOF1, ELOVL1, ELOVL2, EMSY, EOLA2, EPOP, ERG28, ESS2,
FAAP100, FAAP24, FAM174C, FAM241A, FIRRM, FSAF1, GATD3, GON7, GPAT3, GPAT4, GPRASP3, GRK2, HAPSTR1, HDHD5-AS1, HDIP1, HROB, IFT38, IL40, ILRUN, INTS11, INTS13, INTS15, INTS6L, KICS2, KNL1,
KYAT1, LIAT1, LINC02693, LINC02875, LINC02897, LINC02908, LTAP1, MACIR, MAIP1, MCUB, METTL26, MICOS13, MIDEAS, MIR1915HG, MIR4453HG, MISO1, MIX23, MOSMO, MRNIP, MTRES1, MTRFR, MYG1, NAXE, NDUFAF8, NKAPD1,
NOCT, NOPCHAP1, PALM2AKAP2, PAXX, PCOTH, PEX39, PHAF1, PIERCE1, PJVK, POLR1G, PRMT2IP, QTGAL, REX1BD, RIGI, RIMOC1, RIOX1, RLIG1, RMC1, RMP64, RNF32-DT, RPP38-DT, RTL10, RTRAF, RUSF1, SELENOH,
SHLD1, SLC49A4, SLF1, SMIM29, SNHG32, SPACA9, SPINDOC, SPOUT1, SPRING1, STEEP1, TEDC1, TEDC2, TIMM29, TMEM121B, TMEM250, TMEM267, TMEM268, TOP6BL, TRAPPC14, TRIR, TWNK, UQCC6, UTP25, UTP4, VMA22,
VPS26C, VPS35L, VPS50, VSIR, WDCP, WHRN, XTBD1, YJU2, YJU2B, YWHAH-AS1, ZFTRAF1

Gene list: MXI1_IMR-90_hg19_1
